# TGFB Family in Epithelial to Mesenchymal Transition in Cancer

Organism: Homo sapiens
Source: Enrichr library Elsevier Pathway Collection
Set type: genes taking part in a curated pathway
Resource: http://www.transgene.ru/disease-pathways/

Genes (80):
PDPK1, MAP2K6, SHC1, TAB2, MAP2K3, MAP2K4, MAP3K7, CDH1, SMAD9, TGFB1, BMPR1A, TIAM1, ID2, LTBP1, SERPINE1, PARD3, ROCK1, MAP2K1, TRAF6, PARD6A, SMAD4, MMP15, MAP3K1, MAPK1, TJP1,
CDC42, ACTA2, MMP2, HMGA2, ID1, MAPK3, ATF2, CDH2, SOS1, GRB2, SMAD2, SNAI2, SMAD1, TNC, SNAI1, ZEB1, MTOR, MAP2K2, BRAF, PATJ, CLDN1, AKT1, KRT8, VIM, RAC1,
RHOA, PAK1, FN1, AXL, TAB1, TSC2, TGFB2, BMP7, BMP2, KRT19, SMAD5, SMAD3, PALS1, MAPK14, MMP9, BMPR2, BMP4, CRB3, KRT18, MRTFA, RHEB, TGFBR2, CLDN7, ZEB2, TGFB3,
TAGLN, OCLN, BMPR1B, TGFBR1, MYOCD
